Gene list: GOBP_POSITIVE_REGULATION_OF_MHC_CLASS_II_BIOSYNTHETIC_PROCESS
Species: Mus musculus
Database: MSigDB 2026.2.Mm, GO biological process
Description: positive regulation of MHC class II biosynthetic process
Exact source: GO:0045348

Members (12):
Tlr4, Il10, Xbp1, Rfx5, Sirt1, Ifng, Il33, Cdk5r1, Jak2, Cd40lg, Il4, Ciita
